Organism: Homo sapiens
Source: SMPDB, Enrichment Map gene sets

Genes (29):
- CYP4F2 (cytochrome P450 family 4 subfamily F member 2)
- CYP4F8 (cytochrome P450 family 4 subfamily F member 8)
- CBR1 (carbonyl reductase 1)
- PTGS1 (prostaglandin-endoperoxide synthase 1)
- ALOX12B (arachidonate 12-lipoxygenase, 12R type)
- ALOX5 (arachidonate 5-lipoxygenase)
- LTA4H (leukotriene A4 hydrolase)
- EPHX2 (epoxide hydrolase 2)
- PRXL2B (peroxiredoxin like 2B)
- ALOX15 (arachidonate 15-lipoxygenase)
- PTGIS (prostaglandin I2 synthase)
- CYP2C8 (cytochrome P450 family 2 subfamily C member 8)
- AKR1C3 (aldo-keto reductase family 1 member C3)
- CYP4A11 (cytochrome P450 family 4 subfamily A member 11)
- PLA2G4B (phospholipase A2 group IVB)
- PTGDS (prostaglandin D2 synthase)
- CYP2B6 (cytochrome P450 family 2 subfamily B member 6)
- ALOX15B (arachidonate 15-lipoxygenase type B)
- CYP2J2 (cytochrome P450 family 2 subfamily J member 2)
- CYP2E1 (cytochrome P450 family 2 subfamily E member 1)
- CYP4F3 (cytochrome P450 family 4 subfamily F member 3)
- PTGS2 (prostaglandin-endoperoxide synthase 2)
- GGT1 (gamma-glutamyltransferase 1)
- TBXAS1 (thromboxane A synthase 1)
- CYP2U1 (cytochrome P450 family 2 subfamily U member 1)
- GPX1 (glutathione peroxidase 1)
- PTGES (prostaglandin E synthase)
- ALOX12 (arachidonate 12-lipoxygenase, 12S type)
- LTC4S (leukotriene C4 synthase)

Pathway: Carprofen Action Pathway
Identifier: SMP0000694
